anchored component of membrane
Homo sapiens, Harmonizome dataset GO Cellular Component Annotations 2015

The component of a membrane consisting of the gene products that are tethered to the membrane only by a covalently attached anchor, such as a lipid group that is embedded in the membrane. Gene products with peptide sequences that are embedded in the membrane are excluded from this grouping. (Gene Ontology, GO_0031225)

Link: http://amigo.geneontology.org/amigo/term/GO:0031225
Set type: cellular component

Genes (145):
- ACHE (acetylcholinesterase (Yt blood group))
- ALPG (alkaline phosphatase, germ cell)
- ALPI (alkaline phosphatase, intestinal)
- ALPL (alkaline phosphatase, biomineralization associated)
- ALPP (alkaline phosphatase, placental)
- ART1 (ADP-ribosyltransferase 1)
- ART3 (ADP-ribosyltransferase 3 (inactive))
- ART4 (ADP-ribosyltransferase 4 (inactive) (Dombrock blood group))
- BCAN (brevican)
- BST1 (bone marrow stromal cell antigen 1)
- BST2 (bone marrow stromal cell antigen 2)
- CA4 (carbonic anhydrase 4)
- CD109 (CD109 molecule)
- CD14 (CD14 molecule)
- CD160 (CD160 molecule)
- CD177 (CD177 molecule)
- CD2 (CD2 molecule)
- CD24 (CD24 molecule)
- CD48 (CD48 molecule)
- CD52 (CD52 molecule)
- CD55 (CD55 molecule (Cromer blood group))
- CD58 (CD58 molecule)
- CD59 (CD59 molecule (CD59 blood group))
- CDH13 (cadherin 13)
- CEACAM5 (CEA cell adhesion molecule 5)
- CEACAM6 (CEA cell adhesion molecule 6)
- CEACAM7 (CEA cell adhesion molecule 7)
- CEACAM8 (CEA cell adhesion molecule 8)
- CFC1 (cryptic, EGF-CFC family member 1)
- CNTFR (ciliary neurotrophic factor receptor)
- CNTN1 (contactin 1)
- CNTN2 (contactin 2)
- CNTN3 (contactin 3)
- CNTN4 (contactin 4)
- CNTN5 (contactin 5)
- CNTN6 (contactin 6)
- CPM (carboxypeptidase M)
- CRIPTO (cripto, EGF-CFC family member)
- DPEP1 (dipeptidase 1)
- DPEP2 (dipeptidase 2)
- DPEP3 (dipeptidase 3)
- EFNA1 (ephrin A1)
- EFNA2 (ephrin A2)
- EFNA3 (ephrin A3)
- EFNA4 (ephrin A4)
- EFNA5 (ephrin A5)
- ENPP6 (ectonucleotide pyrophosphatase/phosphodiesterase 6)
- FCGR3B (Fc gamma receptor IIIb)
- FOLR1 (folate receptor alpha)
- FOLR2 (folate receptor beta)
- GAD2 (glutamate decarboxylase 2)
- GAS1 (growth arrest specific 1)
- GFRA1 (GDNF family receptor alpha 1)
- GFRA2 (GDNF family receptor alpha 2)
- GFRA3 (GDNF family receptor alpha 3)
- GFRA4 (GDNF family receptor alpha 4)
- GGT1 (gamma-glutamyltransferase 1)
- GGT5 (gamma-glutamyltransferase 5)
- GGT6 (gamma-glutamyltransferase 6)
- GGT7 (gamma-glutamyltransferase 7)
- GGTLC1 (gamma-glutamyltransferase light chain 1)
- GGTLC2 (gamma-glutamyltransferase light chain 2)
- GML (glycosylphosphatidylinositol anchored molecule like)
- GP1BA (glycoprotein Ib platelet subunit alpha)
- GP2 (glycoprotein 2)
- GPC1 (glypican 1)
- GPC2 (glypican 2)
- GPC3 (glypican 3)
- GPC4 (glypican 4)
- GPC5 (glypican 5)
- GPC6 (glypican 6)
- GPIHBP1 (glycosylphosphatidylinositol anchored high density lipoprotein binding protein 1)
- HJV (hemojuvelin BMP co-receptor)
- HYAL2 (hyaluronidase 2)
- ITLN1 (intelectin 1)
- IZUMO1R (IZUMO1 receptor, JUNO)
- LPL (lipoprotein lipase)
- LSAMP (limbic system associated membrane protein)
- LY6D (lymphocyte antigen 6 family member D)
- LY6E (lymphocyte antigen 6 family member E)
- LY6G6C (lymphocyte antigen 6 family member G6C)
- LY6G6D (lymphocyte antigen 6 family member G6D)
- LY6H (lymphocyte antigen 6 family member H)
- LY6K (lymphocyte antigen 6 family member K)
- LYNX1 (Ly6/neurotoxin 1)
- LYPD1 (LY6/PLAUR domain containing 1)
- LYPD2 (LY6/PLAUR domain containing 2)
- LYPD3 (LY6/PLAUR domain containing 3)
- LYPD4 (LY6/PLAUR domain containing 4)
- LYPD5 (LY6/PLAUR domain containing 5)
- LYPD6B (LY6/PLAUR domain containing 6B)
- LYPD8 (LY6/PLAUR domain containing 8)
- MDGA1 (MAM domain containing glycosylphosphatidylinositol anchor 1)
- MDGA2 (MAM domain containing glycosylphosphatidylinositol anchor 2)
- MELTF (melanotransferrin)
- MMP17 (matrix metallopeptidase 17)
- MMP25 (matrix metallopeptidase 25)
- MSLN (mesothelin)
- NCAM1 (neural cell adhesion molecule 1)
- NEGR1 (neuronal growth regulator 1)
- NRN1 (neuritin 1)
- NRN1L (neuritin 1 like)
- NT5E (5'-nucleotidase ecto)
- NTM (neurotrimin)
- NTNG1 (netrin G1)
- NTNG2 (netrin G2)
- OMG (oligodendrocyte myelin glycoprotein)
- OPCML (opioid binding protein/cell adhesion molecule like)
- OTOA (otoancorin)
- PKHD1 (PKHD1 ciliary IPT domain containing fibrocystin/polyductin)
- PLAUR (plasminogen activator, urokinase receptor)
- PLET1 (placenta expressed transcript 1)
- PRND (prion like protein doppel)
- PRNP (prion protein (Kanno blood group))
- PRSS21 (serine protease 21)
- PRSS41 (serine protease 41)
- PRSS42P (serine protease 42, pseudogene)
- RAET1G (retinoic acid early transcript 1G)
- RAET1L (retinoic acid early transcript 1L)
- RECK (reversion inducing cysteine rich protein with kazal motifs)
- RGMA (repulsive guidance molecule BMP co-receptor a)
- RGMB (repulsive guidance molecule BMP co-receptor b)
- RHBG (Rh family B glycoprotein)
- RTN4R (reticulon 4 receptor)
- RTN4RL1 (reticulon 4 receptor like 1)
- RTN4RL2 (reticulon 4 receptor like 2)
- SEMA7A (semaphorin 7A (JohnMiltonHagen blood group))
- SPACA4 (sperm acrosome associated 4)
- SPAM1 (sperm adhesion molecule 1)
- SPRN (shadow of prion protein)
- TECTA (tectorin alpha)
- TECTB (tectorin beta)
- TEX101 (testis expressed 101)
- TFPI (tissue factor pathway inhibitor)
- THY1 (Thy-1 cell surface antigen)
- TNFRSF10C (TNF receptor superfamily member 10c)
- TREH (trehalase)
- ULBP1 (UL16 binding protein 1)
- ULBP2 (UL16 binding protein 2)
- ULBP3 (UL16 binding protein 3)
- UMOD (uromodulin)
- VNN1 (vanin 1)
- VNN2 (vanin 2)
- VNN3P (vanin 3, pseudogene)
- XPNPEP2 (X-prolyl aminopeptidase 2)
